regulation of cellular macromolecule biosynthetic process (GO:2000112)
Danio rerio, FishEnrichr library GO Biological Process 2018

Set type: genes annotated to a Gene Ontology biological process

Genes (51):
prmt1, LOC101883779, prmt3, cdc123, nanog, si:ch211-89o9, rfx3, prmt2, bcl11ab, LOC103910042, apbb3, znf770, tcf7l1b, bcl11bb, bcl11ba, sox18, si:ch1073-349o24, bcl11aa, prmt5, bcor, dpf3, sox17, tcf7l1a, sox7, sox14,
snai3, si:dkey-182i3, nr6a1a, vsx1, piwil1, sox3, prmt7, sox2, esco1, nr6a1b, zfat, spty2d1, sp5l, gon4lb, nup133, prmt9, si:dkey-172o19, ripk2, snai2, apbb1, prmt6, sox12, esco2, LOC556054, tp73,
eif4ea
